Organism: Homo sapiens
Source: miEAA, miRTarBase mature

microRNAs (9):
- hsa-miR-5093
- hsa-miR-6856-5p
- hsa-miR-4756-3p
- hsa-miR-6758-5p
- hsa-miR-2467-5p
- hsa-miR-3919
- hsa-miR-25-3p
- hsa-miR-24-3p
- hsa-miR-6783-5p

microRNA set: TMEM173
